Organism: Homo sapiens
Source: Rat Genome Database disease ontology annotations
Evidence codes: IAGP association of genotype and phenotype

Genes annotated directly (1):
- VPS4A (vacuolar protein sorting 4 homolog A): IAGP from ClinVar; IAGP from OMIM; IAGP from ClinVar PMID:25741868

Disease: CIMDAG SYNDROME
This disease is a multisystemic disorder characterized by severely impaired psychomotor development and hematologic abnormalities apparent from early infancy. Affected individuals show poor overall growth with microcephaly, impaired intellectual development, poor or absent speech, poor eye contact, and motor problems, such as inability to walk, hypotonia, and spasticity. Brain imaging typically shows cerebral and cerebellar atrophy, thin corpus callosum, and delayed myelination.
Identifier: DOID:9002030
Synonyms: CEREBELLAR HYPOPLASIA, CATARACTS, IMPAIRED INTELLECTUAL DEVELOPMENT, CONGENITAL MICROCEPHALY, DYSTONIA, DYSERYTHROPOIETIC ANEMIA, AND GROWTH RETARDATION; CEREBELLAR HYPOPLASIA-INTELLECTUAL DISABILITY-CONGENITAL MICROCEPHALY-DYSTONIA-ANEMIA-GROWTH RETARDATION SYNDROME; CIMDAG; VPS4A-RELATED DISORDER
Parent terms: is a Multiple Abnormalities
